Organism: Mus musculus
Source: Alliance of Genome Resources disease annotations
Evidence codes: IEA electronic annotation; TAS traceable author statement

Associated genes (1):
- Spg7 (SPG7, paraplegin matrix AAA peptidase subunit): implicated, TAS (Spg7<tm1Eir>) PMID:14722615 | implicated via orthology, IEA based on SPG7 (Hsa), Spg7 (Dme)

Disease: hereditary spastic paraplegia 7
A hereditary spastic paraplegia that is characterized by slowly progressive onset, usually between 18-60 years of age, and generally more severe spasticity and has material basis in mutation in the SPG7 gene on chromosome 16q24.
Identifier: DOID:0110816
Synonyms: autosomal recessive spastic paraplegia 7; hereditary spastic paraplegia, paraplegin type; spastic paraplegia 7; spastic paraplegia type 7; SPG7
Parent terms: is a autosomal recessive disease; is a hereditary spastic paraplegia
